Organism: Homo sapiens
Source: miEAA, miRTarBase mature

microRNAs (14):
hsa-miR-4262 hsa-miR-10b-3p hsa-miR-1250-3p hsa-miR-3942-3p hsa-miR-181c-5p hsa-miR-181b-5p hsa-miR-5100 hsa-miR-892c-5p hsa-miR-181a-5p hsa-miR-6777-3p hsa-miR-4305 hsa-miR-181d-5p hsa-miR-517-5p hsa-miR-5684

microRNA set: PRAMEF26
